Organism: Homo sapiens
Source: Harmonizome dataset KEGG Pathways
Set type: pathway
Association: protein-pathway associations from curated pathways
Measurement: association by literature curation

Genes (85):
- MYC (MYC proto-oncogene, bHLH transcription factor)
- RXRB (retinoid X receptor beta)
- TRAF4 (TNF receptor associated factor 4)
- PIK3CG (phosphatidylinositol-4,5-bisphosphate 3-kinase catalytic subunit gamma)
- NOS3 (nitric oxide synthase 3)
- PTK2 (protein tyrosine kinase 2)
- ITGA3 (integrin subunit alpha 3)
- CDKN2B (cyclin dependent kinase inhibitor 2B)
- ITGA6 (integrin subunit alpha 6)
- APAF1 (apoptotic peptidase activating factor 1)
- PIK3R5 (phosphoinositide-3-kinase regulatory subunit 5)
- AKT3 (AKT serine/threonine kinase 3)
- MAX (MYC associated transcriptional regulator X)
- CDK2 (cyclin dependent kinase 2)
- COL4A6 (collagen type IV alpha 6 chain)
- NOS1 (nitric oxide synthase 1)
- TRAF6 (TNF receptor associated factor 6)
- PIAS1 (protein inhibitor of activated STAT 1)
- BIRC3 (baculoviral IAP repeat containing 3)
- FN1 (fibronectin 1)
- PIAS3 (protein inhibitor of activated STAT 3)
- PIAS4 (protein inhibitor of activated STAT 4)
- LAMA2 (laminin subunit alpha 2)
- PIAS2 (protein inhibitor of activated STAT 2)
- LAMA1 (laminin subunit alpha 1)
- E2F1 (E2F transcription factor 1)
- ITGA2 (integrin subunit alpha 2)
- CDK6 (cyclin dependent kinase 6)
- COL4A4 (collagen type IV alpha 4 chain)
- LAMA4 (laminin subunit alpha 4)
- AKT2 (AKT serine/threonine kinase 2)
- ITGAV (integrin subunit alpha V)
- LAMB2 (laminin subunit beta 2)
- CCNE2 (cyclin E2)
- PIK3R1 (phosphoinositide-3-kinase regulatory subunit 1)
- IKBKB (inhibitor of nuclear factor kappa B kinase subunit beta)
- CDKN1B (cyclin dependent kinase inhibitor 1B)
- COL4A2 (collagen type IV alpha 2 chain)
- RELA (RELA proto-oncogene, NF-kB subunit)
- COL4A1 (collagen type IV alpha 1 chain)
- TRAF3 (TNF receptor associated factor 3)
- PIK3CB (phosphatidylinositol-4,5-bisphosphate 3-kinase catalytic subunit beta)
- LAMC2 (laminin subunit gamma 2)
- LAMC3 (laminin subunit gamma 3)
- CHUK (component of inhibitor of nuclear factor kappa B kinase complex)
- LAMA5 (laminin subunit alpha 5)
- CKS1B (CDC28 protein kinase regulatory subunit 1B)
- TRAF5 (TNF receptor associated factor 5)
- PTGS2 (prostaglandin-endoperoxide synthase 2)
- FHIT (fragile histidine triad diadenosine triphosphatase)
- TRAF2 (TNF receptor associated factor 2)
- ITGB1 (integrin subunit beta 1)
- SKP2 (S-phase kinase associated protein 2)
- LAMC1 (laminin subunit gamma 1)
- TP53 (tumor protein p53)
- CASP9 (caspase 9)
- NFKB1 (nuclear factor kappa B subunit 1)
- RXRA (retinoid X receptor alpha)
- CCNE1 (cyclin E1)
- CCND1 (cyclin D1)
- E2F2 (E2F transcription factor 2)
- CYCS (cytochrome c, somatic)
- IKBKG (inhibitor of nuclear factor kappa B kinase regulatory subunit gamma)
- NFKBIA (NFKB inhibitor alpha)
- BIRC2 (baculoviral IAP repeat containing 2)
- TRAF1 (TNF receptor associated factor 1)
- PIK3R2 (phosphoinositide-3-kinase regulatory subunit 2)
- PIK3R3 (phosphoinositide-3-kinase regulatory subunit 3)
- ITGA2B (integrin subunit alpha 2b)
- PIK3CA (phosphatidylinositol-4,5-bisphosphate 3-kinase catalytic subunit alpha)
- PIK3CD (phosphatidylinositol-4,5-bisphosphate 3-kinase catalytic subunit delta)
- NFKB2 (nuclear factor kappa B subunit 2)
- CDK4 (cyclin dependent kinase 4)
- E2F3 (E2F transcription factor 3)
- AKT1 (AKT serine/threonine kinase 1)
- LAMA3 (laminin subunit alpha 3)
- LAMB3 (laminin subunit beta 3)
- PTEN (phosphatase and tensin homolog)
- LAMB4 (laminin subunit beta 4)
- RB1 (RB transcriptional corepressor 1)
- BCL2L1 (BCL2 like 1)
- LAMB1 (laminin subunit beta 1)
- BCL2 (BCL2 apoptosis regulator)
- RXRG (retinoid X receptor gamma)
- RARB (retinoic acid receptor beta)

Set: small cell lung cancer
An anaplastic, highly malignant, and usually bronchogenic carcinoma composed of small ovoid cells with scanty neoplasm. It is characterized by a dominant, deeply basophilic nucleus, and absent or indistinct nucleoli. (From Stedman, 25th ed; Holland et al., Cancer Medicine, 3d ed, p1286-7). A highly aggressive subtype of lung carcinoma characterized by the presence of malignant small cells and necrosis. Metastatic disease is usually present at the time of diagnosis.|A highly aggressive subtype of lung carcinoma characterized by the presence of malignant small cells and necrosis. Metastatic disease is usually present at the time of diagnosis. (NCI05) (Experimental Factor Ontology, EFO_0000702)
Link: http://www.genome.jp/kegg/pathway/hsa/hsa05222.html
